[2Fe-2S] cluster assembly
Drosophila melanogaster, Gene Ontology annotations

The incorporation of two iron atoms and two sulfur atoms into an iron-sulfur cluster.

Identifier: GO:0044571
Synonyms: 2Fe-2S cluster assembly
Parent terms: is a iron-sulfur cluster assembly
Aspect: biological process
Evidence codes: IBA biological aspect of ancestor; IDA direct assay; IEA electronic annotation; ISS sequence or structural similarity; NAS non-traceable author statement

Genes annotated directly (9):
- bcn92 (bcn92): involved in, IDA PMID:29491838
- Fdx1 (Ferredoxin 1): involved in, NAS PMID:29491838
- fh (frataxin): involved in, ISS PMID:29491838
- Grx5 (Glutaredoxin 5): involved in, NAS PMID:29491838; ISS
- Hsc20 (Heat shock protein cognate 20): involved in, NAS PMID:29491838; IEA; IBA
- Hsc70-5 (Heat shock protein 70 cognate 5): involved in, NAS PMID:29491838
- IscU (Iron-sulfur cluster assembly enzyme): involved in, IDA PMID:27738674; IDA PMID:29491838
- ND-ACP (NADH dehydrogenase (ubiquinone) acyl carrier protein): involved in, ISS
- Nfs1 (Nfs1 cysteine desulfurase): involved in, IDA PMID:29491838; IEA; ISS
